Organism: Homo sapiens
Source: Rat Genome Database disease ontology annotations
Evidence codes: IAGP association of genotype and phenotype

Genes annotated directly (1):
- STX3 (syntaxin 3): IAGP from OMIM; IAGP from ClinVar PMID:24726755; IAGP from ClinVar PMID:28492532

Disease: Microvillus Inclusion Disease 2
A congenital enteropathy characterized by neonatal-onset intractable secretory diarrhea, resulting in severe dehydration and metabolic acidosis. Caused by homozygous mutation in the STX3 gene on chromosome 11q12. (OMIM)
Identifier: DOID:9006044
Synonyms: DIAR12; diarrhea 12 with microvillus atrophy; MVID2
Parent terms: is a autosomal recessive disease; is a congenital diarrhea; is a Malabsorption Syndromes
